Organism: Homo sapiens
Source: Human Phenotype Ontology gene annotations

Genes with this phenotype in their diseases (1):
- AP3B1 (adaptor related protein complex 3 subunit beta 1): Hermansky-Pudlak syndrome 2 (OMIM:608233, 1/1)

Phenotype: Enlarged platelet dense granules
Increased size of platelet dense granules.
Identifier: HP:0033264
Parent terms: is a Abnormal dense granules
